Disease: KINSSHIP syndrome
Species: Danio rerio
Database: Alliance of Genome Resources disease annotations
Description: A syndrome characterized by developmental delay, impaired intellectual development, seizures, mesomelic dysplasia, dysmorphic facial features, horseshoe or hypoplastic kidney, and failure to thrive that has material basis in heterozygous mutation in the AFF3 gene on chromosome 2q11.2.
Identifier: DOID:0112383
Synonyms: AFF3-RELATED CONDITION; horseshoe KIdney, Nievergelt/Savarirayan mesomelic dysplasia, Seizures, Hypertrichosis, impaired Intellectual development, Pulmonary involvement; KINS; MESOMELIC DYSPLASIA, AFF3-RELATED; MESOMELIC DYSPLASIA, STEICHEN-GERSDORF TYPE
Parent terms: is a autosomal dominant disease; is a intellectual disability; is a epilepsy; is a syndrome; is a Developmental Disabilities; is a Mesomelic Dysplasia
Evidence codes: IEA electronic annotation

Associated genes (1):
- aff3 (ALF transcription elongation factor 3): implicated via orthology, IEA based on AFF3 (Hsa), Aff3 (Mmu)
